Curated Gene Ontology annotations of one organism
Evidence codes: IPI physical interaction; ISS sequence or structural similarity

protein binding (molecular function, GO:0005515)
- gag (Gag polyprotein): enables, IPI with UniProtKB:Q8WUM4 PMID:37100772; enables, IPI with UniProtKB:Q8WUM4 PMID:37219487

host cell plasma membrane (cellular component, GO:0020002)
- env (Envelope glycoprotein gp160): located in, ISS
- gag: located in, ISS

virion membrane (cellular component, GO:0055036)
- gag: located in, ISS

clathrin-dependent endocytosis of virus by host cell (biological process, GO:0075512)
- env: involved in, ISS

fusion of virus membrane with host plasma membrane (biological process, GO:0019064)
- env: involved in, ISS

viral protein processing (biological process, GO:0019082)
- env: involved in, ISS

virion attachment to host cell (biological process, GO:0019062)
- env: involved in, ISS

Organism: HIV-1 N_YBF30
